Organism: Macaca mulatta
Source: Gene Ontology annotations
Aspect: biological process
Evidence codes: IBA biological aspect of ancestor; IEA electronic annotation

Genes annotated directly (2):
- ARHGAP1 (Rho GTPase activating protein 1): involved in, IEA; IBA
- ARHGAP8 (Rho GTPase activating protein 8): involved in, IBA

GO term: negative regulation of endocytic recycling
Any process that stops, prevents or reduces the frequency, rate or extent of endocytic recycling.
Identifier: GO:2001136
Parent terms: is a negative regulation of intracellular transport; is a regulation of endocytic recycling
Regulates: negatively regulates endocytic recycling
